Phenotype: adult head
Species: Drosophila melanogaster
Database: FlyBase phenotype annotations (phenotypic class, or the anatomical structure affected)
Description: Head of the adult organism.
Identifier: FBbt:00003007
Parent terms: is a head; is a adult tagma
Child terms with annotated genes: adult head segment (266); adult brain (529); ocellar nerve (3); adult antennal nerve (18); adult labial sensory neuron (3); adult external head (337); occipital foramen (1); eye (1410); adult head sensillum (798); adult somatic muscle of head (4)
Further genes annotated only to more specific terms: 1755

Genes whose perturbation gives this phenotype (100):
- Abd-B (Abdominal B): Abd-B<iab7-SGA>; Abd-B<M3> PMID:8095914; Abd-B<I127O> PMID:8095914; 3 more
- Antp (Antennapedia): Antp<hs.PZ> (heat sensitive) PMID:7900989
- Antp::Scr: Antp::Scr<ASH.hs> (heat sensitive) PMID:7900989; Antp::Scr<AmSC.hs.Tag:MYC> (heat sensitive) PMID:7900989; Antp::Scr<ASHC.hs> (heat sensitive) PMID:7900989
- AsnRS (Asparaginyl-tRNA synthetase): AsnRS<ts1> PMID:8683095
- asp (abnormal spindle): asp<E3> (pharate adult stage) PMID:24142104; asp<t25> PMID:26620907
- B-H2 (BarH2): B-H2<hs.PH> PMID:10068639
- boca (boca): boca<1> (dorsal, somatic clone) PMID:12581524
- bon (bonus): bon<21B> (somatic clone) PMID:11336699
- br (broad): br<5> PMID:8582609
- bun (bunched): bun<A-Q879X> (somatic clone) PMID:18226226; bun<A-Q578X> (somatic clone) PMID:18226226; bun<A-R508W> (somatic clone) PMID:18226226; 7 more
- Caf1-55 (Chromatin assembly factor 1, p55 subunit): Caf1-55<med> (somatic clone) PMID:21490066; Caf1-55<short> (somatic clone) PMID:21490066
- Cam (Calmodulin): Cam<7> (P-stage); Cam<7> (P-stage) PMID:9409836
- CASK (CASK): CASK<β-null> (pharate adult stage) PMID:37805506
- CCT4 (Chaperonin containing TCP1 subunit 4): CCT4<KG09280> (pharate adult stage, somatic clone) PMID:30792539; CCT4<LL03589> (pharate adult stage, somatic clone) PMID:30792539
- cert (ceramide transfer protein): cert<S149L> PMID:36976648; cert<WT.cGa> PMID:36976648
- corto (corto): corto<420> PMID:9463384
- cos (costa): cos<H29> (somatic clone) PMID:22677792; cos<H29> (cell non-autonomous, somatic clone) PMID:22677792
- cpl (cupola): cpl<1>
- crb (crumbs): crb<11A22> (somatic clone) PMID:20110329; crb<4> (somatic clone) PMID:20110329; crb<36> (somatic clone) PMID:20110329; 1 more
- crc (cryptocephal): crc<R6> PMID:10924469; crc<1> PMID:10924469
- crol (crooked legs): crol<04418> PMID:9521911
- ct (cut): ct<6> PMID:8913756; ct<L32> PMID:8913756
- CtBP (C-terminal Binding Protein): CtBP<03463> (somatic clone - tissue specific) PMID:32122936; CtBP<87De-10> (somatic clone - tissue specific) PMID:32122936
- Cyp18a1 (Cytochrome P450 18a1): Cyp18a1<1> (pupal stage) PMID:21145504
- ddl (displaced-like): ddl<1>
- Dfd (Deformed): Dfd<1> PMID:24786462; Dfd<1> PMID:9691040
- drosha (drosha): drosha<W1123X> (somatic clone - tissue specific) PMID:35405010
- dsh (dishevelled): dsh<3> PMID:9056781
- e(y)3 (enhancer of yellow 3): e(y)3<4> PMID:19556896
- ex (expanded): ex<l2ey> (cold sensitive); ex<e1> (somatic clone) PMID:26143992
- exd (extradenticle): exd<1> (somatic clone) PMID:8582279; exd<EM5> (somatic clone) PMID:8582279; exd<1> PMID:8582279
- ey (eyeless): ey<D> PMID:11546747; ey<D> PMID:19484263
- eya (eyes absent): eya<54C2> (ectopic, somatic clone) PMID:12403709
- eyg (eyegone): eyg<M3-12> PMID:18639538
- fab1 (fab1 kinase): fab1<21> (somatic clone) PMID:16837550
- fnc (fine chaetae): fnc<1>
- ft (fat): ft<422> (somatic clone) PMID:16996265
- ftz-f1 (ftz transcription factor 1): ftz-f1<17> PMID:10078197; ftz-f1<RNAi.hs.cCa> PMID:10985382
- fw (furrowed): fw<34e> PMID:9006078; fw<U2> PMID:9006078; fw<1> PMID:9006078
- gfr (gang of four): gang-of-four<x> (somatic clone) PMID:20473027
- Grip (Glutamate receptor interacting protein): Grip<ex122> PMID:14729572; Grip<ex36> PMID:14729572
- gro (groucho): gro<C105> PMID:9383058; gro<1> PMID:9383058
- H (Hairless): H<P1>; H<C24> PMID:9383058
- Hel25E (Helicase at 25E): Hel25E<3> (P-stage) PMID:9215899
- hep (hemipterous): hep<1> (rescuable maternal effect) PMID:8521475; hep<r75> PMID:10556069
- hpa (hyperantenna): hpa<1>
- hpo (hippo): hpo<42-48> (somatic clone) PMID:17174922; hpo<42-47> (somatic clone) PMID:17174922
- Hr3 (Hormone receptor 3): Hr3<G60S> PMID:10419696; Hr3<22-35> PMID:10419696
- hth (homothorax): hth<Meis1-P2> (somatic clone, ventral) PMID:10940621; hth<P1-Δ15> (somatic clone, ventral) PMID:9450936; hth<Meis1-P2> (somatic clone, ventral) PMID:9450936; 2 more
- Ipk2 (Inositol phosphate kinase 2): Ipk2<20B> (P-stage, germline clone, maternal effect) PMID:26647185
- Iswi (Imitation SWI): Iswi<2> (somatic clone) PMID:10882076
- kno (knobbyhead): kno<1>
- l(1)ts504 (lethal (1) ts504): l(1)ts504<1> PMID:28304775
- l(2)gl (lethal (2) giant larvae): l(2)gl<4> (pharate adult stage, somatic clone) PMID:15467749
- l(3)82Fb (lethal (3) 82Fb): l(3)82Fb<2>; l(3)82Fb<1>
- lgh (longhaired): lgh<1>
- lilli (lilliputian): lilli<4U5> (somatic clone) PMID:11171403
- lsn (larsen): lsn<5F3-8> (cell non-autonomous, somatic clone) PMID:19132102
- M(3)80 (Minute (3) 80): M(3)80<1> (heat sensitive) PMID:6795082
- Miox (Myo-inositol oxygenase): Miox<f01770> PMID:36835596
- mod (modulo): mod<L8> (somatic clone) PMID:9718368
- mor (moira): mor<unspecified> (dorsal, somatic clone) PMID:9256357
- mxc (multi sex combs): mxc<SO> PMID:9691040; mxc<22a-6> PMID:9691040
- N (Notch): N<l1N-ts2> (heat sensitive) PMID:812766; N<l1N-ts1> PMID:2227090
- na (narrow abdomen): na<har38> PMID:9335606; na<har85> PMID:9335606
- Nct (Nicastrin): Nct<5P3> (somatic clone) PMID:12149455
- Nu (Nude on 2 or 3): Nu<1>
- omm (ommatoreductum): omm<1>
- opa (odd paired): opa<7> (somatic clone, ventral) PMID:17329368
- Pburs (Partner of Bursicon): Pburs<exc> PMID:22593051
- pnr (pannier): pnr<VX6> (somatic clone) PMID:10662640; pnr<VX6> (dorsal, somatic clone) PMID:10662640
- Prosbeta6 (Proteasome beta6 subunit): Prosβ6<1> PMID:9872961
- psq (pipsqueak): psq<D91> PMID:8557044; psq<E34> PMID:8557044; psq<F112> PMID:8557044; 1 more
- ptc (patched): ptc<S2> (somatic clone) PMID:22677792; ptc<C> (cell non-autonomous, somatic clone) PMID:22677792; ptc<tuf-1>
- Pten (Phosphatase and tensin homolog): Pten<117> PMID:11069885; Pten<117> (somatic clone) PMID:11171403
- pvt (postverticalless): pvt<1>
- Rab6 (Rab6): Rab6<08323> (somatic clone, cell non-autonomous) PMID:10459009
- Ras85D (Ras oncogene at 85D): Ras85D<x7b> (somatic clone) PMID:11290305
- rdt (reduced thorax): rdt<1>
- RpS21 (Ribosomal protein S21): RpS21<k16814> (P-stage) PMID:10022917
- sav (salvador): sav<2> (somatic clone - tissue specific) PMID:32122936; sav<shrp-4> (somatic clone) PMID:12421711; sav<shrp-2> (somatic clone) PMID:12421711; 4 more
- scaf (scarface): scaf<f01332> PMID:20530545; scaf<11> PMID:20530545; scaf<PBss> PMID:20530545; 1 more
- Scr (Sex combs reduced): Scr<hs.PZ> (heat sensitive) PMID:7900989
- scrib (scribble): scrib<673> (somatic clone) PMID:15611336; scrib<1> (somatic clone) PMID:15611336; scrib<ird15> (somatic clone) PMID:15611336
- smo (smoothened): smo<3> (somatic clone) PMID:12702686
- smt (small thorax): smt<1>
- sqa (spaghetti-squash activator): sqa<f01512> (somatic clone) PMID:28708823
- tai (taiman): tai<61G1> (somatic clone) PMID:26143992
- taw (tawny): taw<1>
- TfAP-2 (Transcription factor AP-2): TfAP-2<16> PMID:11262226; TfAP-2<5> PMID:11262226; TfAP-2<15> PMID:11262226; 6 more
- tkv (thickveins): tkv<8> (somatic clone) PMID:8903352
- tny (thorny): tny<1>
- Tom (Twin of m4): Tom<8> PMID:10662650
- toy (twin of eyeless): toy<hdl> PMID:19484263
- trx (trithorax): trx<Z11> PMID:10224264; trx<M18> PMID:10224264; trx<E3> PMID:10224264; 2 more
- Tsc1 (Tsc1): Tsc1<Q600X> (somatic clone) PMID:17301792
- tsh (teashirt): tsh<Fe> PMID:9860999; tsh<DMR.PP> PMID:9860999
- Vps25 (Vacuolar protein sorting 25): Vps25<N55> (cell non-autonomous, somatic clone) PMID:19132102
- yki (yorkie): yki<S168A.αTub84B> (somatic clone) PMID:17889654
- zip (zipper): zip<2> (somatic clone) PMID:28708823
